Organism: Mus musculus
Source: miEAA, miRPathDB GO Biological process mature

microRNAs (11):
- mmu-miR-135a-5p
- mmu-miR-135b-5p
- mmu-miR-23a-3p
- mmu-miR-23b-3p
- mmu-miR-449b
- mmu-miR-449c-5p
- mmu-miR-503-5p
- mmu-miR-511-5p
- mmu-miR-532-5p
- mmu-miR-582-5p
- mmu-miR-664-3p

microRNA set: mammary gland duct morphogenesis
